Organism: Arabidopsis thaliana
Source: Gene Ontology annotations
Aspect: biological process
Further genes annotated only to more specific terms: 523
Evidence codes: IEA electronic annotation; TAS traceable author statement

Genes annotated directly (1):
- PAB6 (poly(A) binding protein 6): acts upstream of or within, TAS PMID:12586718

Genes annotated directly: involved in, IEA (7):
- AT1G15470 (Transducin/WD40 repeat-like superfamily protein)
- PAB3 (poly(A) binding protein 3)
- PAB5 (poly(A)-binding protein 5)
- CRR2 (Tetratricopeptide repeat (TPR)-like superfamily protein)
- MEF29 (Pentatricopeptide repeat (PPR) superfamily protein)
- AT3G15610 (Transducin/WD40 repeat-like superfamily protein)
- AT1G52730 (Transducin/WD40 repeat-like superfamily protein)

GO term: mRNA metabolic process
The chemical reactions and pathways involving mRNA, messenger RNA, which is responsible for carrying the coded genetic 'message', transcribed from DNA, to sites of protein assembly at the ribosomes.
Identifier: GO:0016071
Synonyms: mRNA metabolism
Parent terms: is a RNA metabolic process
Child terms with annotated genes: mRNA processing (369); mRNA catabolic process (102); histone mRNA metabolic process (5); mRNA transcription (17); mRNA modification (63); mRNA methylguanosine-cap decapping (24)
